GO term: Rho protein signal transduction
Species: Canis lupus familiaris
Database: Gene Ontology annotations
Description: An intracellular signaling cassette in which a small monomeric GTPase of the Rho subfamily relays a signal.
Identifier: GO:0007266
Synonyms: Rho mediated signal transduction
Parent terms: is a small GTPase-mediated signal transduction
Aspect: biological process
Evidence codes: IBA biological aspect of ancestor; IEA electronic annotation; ISS sequence or structural similarity

Genes annotated directly (3):
- A0A8I3N4J8: involved in, IBA
- PDPN (podoplanin): involved in, ISS
- RHOA (ras homolog family member A): involved in, ISS; IBA

Genes annotated directly: involved in, IEA; IBA (7):
ARHGDIA, ARHGDIB, ARHGDIG, CTNNAL1, GNA12, GNA13, ROCK1

Genes annotated directly: involved in, IEA (18):
- AGTR1 (angiotensin II receptor type 1)
- ARHGEF11 (Rho guanine nucleotide exchange factor 11)
- ARHGEF12 (Rho guanine nucleotide exchange factor 12)
- CDC42EP4 (CDC42 effector protein 4)
- CDH13 (cadherin 13)
- EPS8 (EGFR pathway substrate 8, signaling adaptor)
- EPS8L1 (EPS8 signaling adaptor L1)
- EPS8L2 (EPS8 signaling adaptor L2)
- LRRK2 (leucine rich repeat kinase 2)
- MYO9B (myosin IXB)
- PHACTR4 (phosphatase and actin regulator 4)
- PIN1 (peptidylprolyl cis/trans isomerase, NIMA-interacting 1)
- PLEKHG5 (pleckstrin homology and RhoGEF domain containing G5)
- RHOT1 (ras homolog family member T1)
- RIPOR1 (RHO family interacting cell polarization regulator 1)
- ROCK2 (Rho associated coiled-coil containing protein kinase 2)
- RTKN (rhotekin)
- TAX1BP3 (Tax1 binding protein 3)

Genes annotated directly: involved in, IBA; IEA (10):
- NGFR (nerve growth factor receptor)
- CDC42EP3 (CDC42 effector protein 3)
- ARHGAP35 (Rho GTPase activating protein 35)
- EPS8L3 (EPS8 signaling adaptor L3)
- CDC42EP1 (CDC42 effector protein 1)
- NRADD (neurotrophin receptor associated death domain)
- CDC42EP2 (CDC42 effector protein 2)
- CDC42EP5 (CDC42 effector protein 5)
- RACGAP1 (Rac GTPase activating protein 1)
- ARHGAP5 (Rho GTPase activating protein 5)
